# HB5 binding targets (part 1 of 3)

Organism: Arabidopsis thaliana
Source: Plant Cistrome DAP-seq (O'Malley et al. 2016)
Assay: DAP-seq on native, methylated leaf genomic DNA
Peaks: 24687
Target rule: peak summit from 1,000 bp upstream to 200 bp downstream of the gene start

Genes with a peak near their start (8181):
2-Cys Prx B, 4CL2, 4CL8, 5PTASE11, 5PTase12, 5PTASE13, A/N-InvB, A/N-InvF, AAE12, AAE17, AAE3, AAE5, AAK6, AAO2, AAP6, AAPT2, AAR3, AAS, AAT1, AATP1, ABA2, ABA4, ABC4, ABCA2, ABCA5,
ABCB1, ABCB17, ABCB3, ABCB4, ABCB6, ABCB7, ABCC1, ABCC10, ABCC14, ABCC4, ABCC5, ABCC8, ABCD1, ABCG11, ABCG13, ABCG17, ABCG19, ABCG20, ABCG21, ABCG24, ABCG25, ABCG32, ABCG35, ABCG37, ABCG39,
ABCG42, ABCG9, ABCI10, ABCI12, ABCI16, ABCI18, ABCI7, ABF1, ABI1, ABI2, ABI4, ABIL3, ABIL4, ABP1, ACA.l, ACA11, ACA2, ACA5, ACA7, ACA8, ACA9, ACAT2, ACBP5, ACD11, ACD5,
ACHT2, ACHT3, ACHT5, ACI1, ACL, ACLA-1, ACO3, ACP4, ACR10, ACR3, ACR4, ACR5, ACR9, ACS, ACS11, ACS5, ACT12, ACT2, ACT3, ACT9, ACX4, ADAP, ADCL, ADF1, ADF3,
ADF5, ADH1, ADNT1, ADPG1, ADR1, ADR1-L3, ADT2, ADT4, ADT5, AFB2, AFP1, AFP2, AGAL1, AGAL2, AGB1, AGD13, AGG3, AGK2, AGL14, AGL19, AGL21, AGL23, AGL24, AGL26, AGL38,
AGL42, AGL48, AGL49, AGL53, AGL56, AGL61, AGL62, AGL64, AGL71, AGL72, AGL75, AGL78, AGL79, AGL80, AGL81, AGL91, AGL92, AGL93, AGL95, AGL99, AGO1, AGO3, AGO4, AGO7, AGO9,
AGP12, AGP13, AGP14, AGP16, AGP18, AGP2, AGP20, AGP24, AGP25, AGP31, AGP4, AGP41, AGP7, AGP9, AHG11, AHL19, AHL20, AHP1, AHP2, AHP4, AIB, AIF1, AIG2L, AIL7, AIM1,
AIR3, AIR9, AIRP1, AIRP2, AK-HSDH II, AKN2, AKR2B, AKRP, AL5, AL7, ALA3, ALATS, ALB4, ALD1, ALDH10A8, ALDH10A9, ALDH2B7, ALDH3H1, ALDH3I1, ALE2, ALF5, ALG10, ALMT12, ALMT9, ALPHA DOX2,
ALPHA-SNAP2, ALS3, AMR1, AMSH1, AMT1;2, AMT1;3, AMT1;4, AMT2, AN, ANAC087, ANK, ANL2, ANN6, ANNAT1, ANNAT2, ANNAT3, ANNAT4, ANNAT7, ANT, AOC1, AOP1, AOS, AOX1D, AP19, APC10,
APC11, APE2, APEM9, APK, APK1A, APK2A, APL2, APO3, APR1, APRL6, APRR2, APRR8, APS1, APS4, AR781, ARA-2, ARAB-1, ARABIDILLO-1, ARABIDILLO-2, ARAC5, ARAC9, ARAD1, ARASP, ARC3, ARD3,
AREB3, ARF13, ARF16, ARF17, ARF19, ARF1A1C, ARF22, ARF9, ARFB1B, ARI14, ARI15, ARI9, ARIA, ARL, ARL1, ARL2, ARLA1C, ARLA1D, ARO2, ARO3, ARP2, ARP5, ARP7, arpc2b, ARR11,
ARR15, ARSK1, ARV1, AS1, ASA2, ASD2, ASE1, ASG1, ASG5, ASHH1, ASHH3, ASHH4, ASIL2, ASL15, ASN1, ASN2, ASN3, ASP3, ASP4, ASP5, AST56, AST91, ASY1, ASY2, AT-HSFA5,
AT-P4H-1, At17.1, AT1G01170, AT1G01240, AT1G01260, AT1G01300, AT1G01490, AT1G01500, AT1G01540, AT1G01630, AT1G01830, AT1G01840, AT1G01880, AT1G01890, AT1G01930, AT1G01990, AT1G02080, AT1G02210, AT1G02270, AT1G02290, AT1G02300, AT1G02305, AT1G02320, AT1G02350, AT1G02360,
AT1G02370, AT1G02575, AT1G02630, AT1G02770, AT1G02810, AT1G02952, AT1G02990, AT1G03030, AT1G03070, AT1G03180, AT1G03210, AT1G03520, AT1G03660, AT1G03710, AT1G03720, AT1G03740, AT1G03760, AT1G03820, AT1G03890, AT1G03982, AT1G03990, AT1G04000, AT1G04040, AT1G04140, AT1G04171,
AT1G04280, AT1G04295, AT1G04330, AT1G04360, AT1G04390, AT1G04445, AT1G04490, AT1G04540, AT1G04625, AT1G04650, AT1G04660, AT1G04670, AT1G04680, AT1G04700, AT1G04720, AT1G04780, AT1G04790, AT1G04800, AT1G04810, AT1G04830, AT1G05090, AT1G05205, AT1G05210, AT1G05280, AT1G05290,
AT1G05291, AT1G05310, AT1G05320, AT1G05370, AT1G05380, AT1G05450, AT1G05540, AT1G05575, AT1G05650, AT1G05660, AT1G05710, AT1G05870, AT1G05925, AT1G05930, AT1G06000, AT1G06010, AT1G06050, AT1G06060, AT1G06090, AT1G06120, AT1G06135, AT1G06148, AT1G06330, AT1G06440, AT1G06450,
AT1G06480, AT1G06540, AT1G06760, AT1G06840, AT1G06990, AT1G07175, AT1G07190, AT1G07210, AT1G07440, AT1G07480, AT1G07485, AT1G07550, AT1G07560, AT1G07580, AT1G07650, AT1G07700, AT1G07750, AT1G07840, AT1G07920, AT1G07930, AT1G07970, AT1G07990, AT1G08032, AT1G08035, AT1G08120,
AT1G08165, AT1G08170, AT1G08180, AT1G08315, AT1G08440, AT1G08580, AT1G08590, AT1G08592, AT1G08610, AT1G08670, AT1G08750, AT1G08760, AT1G08800, AT1G08890, AT1G08910, AT1G08940, AT1G09010, AT1G09040, AT1G09245, AT1G09310, AT1G09390, AT1G09440, AT1G09500, AT1G09550, AT1G09645,
AT1G09710, AT1G09794, AT1G09935, AT1G10110, AT1G10140, AT1G10150, AT1G10190, AT1G10350, AT1G10380, AT1G10385, AT1G10490, AT1G10530, AT1G10586, AT1G10740, AT1G10747, AT1G10900, AT1G10990, AT1G11010, AT1G11020, AT1G11160, AT1G11185, AT1G11210, AT1G11340, AT1G11360, AT1G11370,
AT1G11380, AT1G11410, AT1G11440, AT1G11490, AT1G11500, AT1G11550, AT1G11560, AT1G11620, AT1G11655, AT1G11710, AT1G11780, AT1G11925, AT1G12010, AT1G12015, AT1G12020, AT1G12290, AT1G12330, AT1G12390, AT1G12500, AT1G12530, AT1G12540, AT1G12570, AT1G12665, AT1G12870, AT1G12938,
AT1G12960, AT1G12990, AT1G13130, AT1G13240, AT1G13390, AT1G13410, AT1G13448, AT1G13607, AT1G13609, AT1G13610, AT1G13630, AT1G13635, AT1G13670, AT1G13680, AT1G13930, AT1G13970, AT1G14010, AT1G14020, AT1G14040, AT1G14060, AT1G14070, AT1G14185, AT1G14240, AT1G14260, AT1G14315,
AT1G14330, AT1G14430, AT1G14450, AT1G14460, AT1G14470, AT1G14480, AT1G14550, AT1G14560, AT1G14630, AT1G14670, AT1G14686, AT1G14710, AT1G14755, AT1G14780, AT1G14890, AT1G14910, AT1G14940, AT1G14960, AT1G14990, AT1G15002, AT1G15010, AT1G15015, AT1G15090, AT1G15120, AT1G15280,
AT1G15350, AT1G15400, AT1G15470, AT1G15610, AT1G15620, AT1G15630, AT1G15640, AT1G15770, AT1G15850, AT1G15860, AT1G15930, AT1G15940, AT1G16000, AT1G16020, AT1G16360, AT1G16480, AT1G16489, AT1G16510, AT1G16670, AT1G16750, AT1G16800, AT1G16810, AT1G16840, AT1G16850, AT1G16858,
AT1G16860, AT1G16930, AT1G16950, AT1G17010, AT1G17080, AT1G17285, AT1G17345, AT1G17350, AT1G17400, AT1G17630, AT1G17744, AT1G17780, AT1G17940, AT1G17960, AT1G17970, AT1G18290, AT1G18340, AT1G18390, AT1G18460, AT1G18735, AT1G18740, AT1G18760, AT1G18820, AT1G18850, AT1G18871,
AT1G18900, AT1G19025, AT1G19086, AT1G19110, AT1G19160, AT1G19190, AT1G19200, AT1G19230, AT1G19240, AT1G19320, AT1G19330, AT1G19340, AT1G19373, AT1G19376, AT1G19380, AT1G19450, AT1G19460, AT1G19490, AT1G19600, AT1G19620, AT1G19680, AT1G19710, AT1G19835, AT1G19840, AT1G19900,
AT1G19960, AT1G19968, AT1G20100, AT1G20110, AT1G20132, AT1G20135, AT1G20240, AT1G20250, AT1G20270, AT1G20280, AT1G20310, AT1G20320, AT1G20360, AT1G20410, AT1G20430, AT1G20480, AT1G20520, AT1G20530, AT1G20590, AT1G20600, AT1G20691, AT1G20735, AT1G20795, AT1G20823, AT1G20920,
AT1G20950, AT1G20967, AT1G20970, AT1G21000, AT1G21060, AT1G21070, AT1G21080, AT1G21090, AT1G21326, AT1G21327, AT1G21395, AT1G21440, AT1G21528, AT1G21540, AT1G21630, AT1G21660, AT1G21670, AT1G21680, AT1G21695, AT1G21730, AT1G21770, AT1G21920, AT1G21975, AT1G22065, AT1G22067,
AT1G22100, AT1G22160, AT1G22170, AT1G22180, AT1G22190, AT1G22230, AT1G22250, AT1G22320, AT1G22440, AT1G22470, AT1G22480, AT1G22550, AT1G22570, AT1G22610, AT1G22670, AT1G22720, AT1G22767, AT1G22790, AT1G22930, AT1G23030, AT1G23037, AT1G23050, AT1G23052, AT1G23074, AT1G23120,
AT1G23149, AT1G23150, AT1G23170, AT1G23201, AT1G23205, AT1G23220, AT1G23240, AT1G23270, AT1G23390, AT1G23500, AT1G23580, AT1G23700, AT1G23710, AT1G23720, AT1G23770, AT1G23910, AT1G23950, AT1G23970, AT1G23980, AT1G24000, AT1G24010, AT1G24030, AT1G24060, AT1G24062, AT1G24068,
AT1G24110, AT1G24130, AT1G24220, AT1G24250, AT1G24270, AT1G24300, AT1G24405, AT1G24485, AT1G24577, AT1G24620, AT1G24650, AT1G24735, AT1G25230, AT1G25375, AT1G25390, AT1G25480, AT1G25988, AT1G26190, AT1G26270, AT1G26300, AT1G26370, AT1G26400, AT1G26558, AT1G26620, AT1G26680,
AT1G26761, AT1G26771, AT1G26773, AT1G26790, AT1G26795, AT1G26796, AT1G26797, AT1G26799, AT1G26800, AT1G27008, AT1G27020, AT1G27030, AT1G27040, AT1G27050, AT1G27070, AT1G27090, AT1G27100, AT1G27110, AT1G27200, AT1G27210, AT1G27280, AT1G27290, AT1G27540, AT1G27670, AT1G27690,
AT1G27700, AT1G27710, AT1G27850, AT1G27880, AT1G27921, AT1G28030, AT1G28080, AT1G28100, AT1G28135, AT1G28160, AT1G28190, AT1G28240, AT1G28280, AT1G28304, AT1G28306, AT1G28390, AT1G28395, AT1G28500, AT1G28580, AT1G28630, AT1G28695, AT1G28700, AT1G28710, AT1G28730, AT1G28740,
AT1G28815, AT1G29000, AT1G29010, AT1G29025, AT1G29120, AT1G29179, AT1G29240, AT1G29450, AT1G29550, AT1G29620, AT1G29640, AT1G29670, AT1G29740, AT1G29780, AT1G29840, AT1G30020, AT1G30070, AT1G30080, AT1G30090, AT1G30130, AT1G30140, AT1G30200, AT1G30240, AT1G30280, AT1G30320,
AT1G30350, AT1G30600, AT1G30660, AT1G30690, AT1G30710, AT1G30740, AT1G30760, AT1G30795, AT1G30800, AT1G30820, AT1G30830, AT1G30845, AT1G30860, AT1G30870, AT1G30974, AT1G31040, AT1G31050, AT1G31110, AT1G31163, AT1G31370, AT1G31410, AT1G31440, AT1G31530, AT1G31710, AT1G31720,
AT1G31730, AT1G31750, AT1G31780, AT1G31875, AT1G31940, AT1G32090, AT1G32190, AT1G32225, AT1G32250, AT1G32290, AT1G32385, AT1G32583, AT1G32585, AT1G32610, AT1G32620, AT1G32690, AT1G32700, AT1G32720, AT1G32730, AT1G32780, AT1G32910, AT1G32930, AT1G32950, AT1G32970, AT1G32975,
AT1G33050, AT1G33055, AT1G33070, AT1G33100, AT1G33102, AT1G33110, AT1G33250, AT1G33370, AT1G33420, AT1G33470, AT1G33680, AT1G33700, AT1G33770, AT1G33780, AT1G33810, AT1G33811, AT1G33850, AT1G33890, AT1G33950, AT1G34010, AT1G34020, AT1G34046, AT1G34110, AT1G34220, AT1G34270,
AT1G34320, AT1G34340, AT1G34380, AT1G34392, AT1G34440, AT1G34500, AT1G34770, AT1G35250, AT1G35255, AT1G35330, AT1G35461, AT1G35560, AT1G35610, AT1G35660, AT1G35780, AT1G36150, AT1G36310, AT1G36390, AT1G36510, AT1G36622, AT1G36922, AT1G36940, AT1G36950, AT1G36970, AT1G36980,
AT1G37162, AT1G41920, AT1G42120, AT1G42430, AT1G42525, AT1G42980, AT1G43000, AT1G43005, AT1G43020, AT1G43040, AT1G43320, AT1G43330, AT1G43580, AT1G43667, AT1G43720, AT1G43765, AT1G43770, AT1G43810, AT1G43980, AT1G44010, AT1G44020, AT1G44030, AT1G44080, AT1G44085, AT1G44094,
AT1G44125, AT1G44180, AT1G44191, AT1G44542, AT1G44608, AT1G44674, AT1G44810, AT1G44941, AT1G44960, AT1G45015, AT1G45163, AT1G45229, AT1G45230, AT1G45238, AT1G45240, AT1G45242, AT1G45243, AT1G45244, AT1G45332, AT1G45403, AT1G45545, AT1G47278, AT1G47300, AT1G47317, AT1G47380,
AT1G47389, AT1G47410, AT1G47450, AT1G47470, AT1G47480, AT1G47610, AT1G47640, AT1G47765, AT1G47813, AT1G47830, AT1G48070, AT1G48080, AT1G48190, AT1G48195, AT1G48280, AT1G48325, AT1G48490, AT1G48530, AT1G48540, AT1G48660, AT1G48670, AT1G48690, AT1G48698, AT1G48730, AT1G48953,
AT1G48960, AT1G48990, AT1G49000, AT1G49050, AT1G49210, AT1G49260, AT1G49290, AT1G49310, AT1G49330, AT1G49460, AT1G49500, AT1G49580, AT1G49680, AT1G49730, AT1G49740, AT1G49800, AT1G49840, AT1G49870, AT1G49900, AT1G49952, AT1G49960, AT1G50040, AT1G50070, AT1G50100, AT1G50120,
AT1G50140, AT1G50160, AT1G50290, AT1G50380, AT1G50590, AT1G50603, AT1G50630, AT1G50650, AT1G50659, AT1G50660, AT1G50740, AT1G50750, AT1G50820, AT1G50830, AT1G50870, AT1G50930, AT1G51030, AT1G51035, AT1G51090, AT1G51230, AT1G51290, AT1G51320, AT1G51350, AT1G51400, AT1G51402,
AT1G51440, AT1G51540, AT1G51645, AT1G51805, AT1G51830, AT1G51850, AT1G51900, AT1G51970, AT1G52000, AT1G52140, AT1G52190, AT1G52200, AT1G52325, AT1G52330, AT1G52415, AT1G52420, AT1G52440, AT1G52450, AT1G52460, AT1G52470, AT1G52540, AT1G52560, AT1G52565, AT1G52670, AT1G52695,
AT1G52710, AT1G52720, AT1G52750, AT1G52780, AT1G52810, AT1G52820, AT1G52855, AT1G52860, AT1G52870, AT1G52950, AT1G52990, AT1G53025, AT1G53039, AT1G53040, AT1G53060, AT1G53100, AT1G53110, AT1G53180, AT1G53200, AT1G53210, AT1G53380, AT1G53400, AT1G53420, AT1G53460, AT1G53541,
AT1G53542, AT1G53543, AT1G53600, AT1G53610, AT1G53635, AT1G53640, AT1G53930, AT1G53950, AT1G54010, AT1G54020, AT1G54070, AT1G54110, AT1G54120, AT1G54217, AT1G54420, AT1G54440, AT1G54460, AT1G54500, AT1G54640, AT1G54680, AT1G54700, AT1G54770, AT1G54775, AT1G54880, AT1G54920,
AT1G54930, AT1G54950, AT1G54980, AT1G55030, AT1G55045, AT1G55050, AT1G55205, AT1G55220, AT1G55230, AT1G55240, AT1G55260, AT1G55270, AT1G55360, AT1G55380, AT1G55430, AT1G55450, AT1G55460, AT1G55550, AT1G55590, AT1G55615, AT1G55680, AT1G55750, AT1G55840, AT1G56020, AT1G56050,
AT1G56120, AT1G56145, AT1G56220, AT1G56230, AT1G56233, AT1G56270, AT1G56385, AT1G56400, AT1G56553, AT1G56610, AT1G56690, AT1G56700, AT1G57565, AT1G57580, AT1G57600, AT1G57670, AT1G57700, AT1G57710, AT1G57770, AT1G57777, AT1G57780, AT1G57790, AT1G57906, AT1G57980, AT1G58060,
AT1G58070, AT1G58110, AT1G58120, AT1G58122, AT1G58230, AT1G58265, AT1G58280, AT1G58310, AT1G58390, AT1G58400, AT1G58410, AT1G58602, AT1G59550, AT1G59722, AT1G59725, AT1G59740, AT1G59800, AT1G59833, AT1G59835, AT1G59865, AT1G59880, AT1G59885, AT1G59920, AT1G59950, AT1G60110,
AT1G60200, AT1G60410, AT1G60420, AT1G60460, AT1G60580, AT1G60590, AT1G60680, AT1G60690, AT1G60730, AT1G60740, AT1G60760, AT1G60900, AT1G60913, AT1G61050, AT1G61065, AT1G61095, AT1G61100, AT1G61160, AT1G61170, AT1G61180, AT1G61230, AT1G61260, AT1G61353, AT1G61420, AT1G61480,
AT1G61640, AT1G61660, AT1G61667, AT1G61670, AT1G61688, AT1G61750, AT1G61850, AT1G61900, AT1G61910, AT1G61920, AT1G61930, AT1G62010, AT1G62020, AT1G62050, AT1G62150, AT1G62160, AT1G62190, AT1G62210, AT1G62240, AT1G62290, AT1G62310, AT1G62320, AT1G62330, AT1G62370, AT1G62420,
AT1G62421, AT1G62510, AT1G62660, AT1G62690, AT1G62760, AT1G62820, AT1G62863, AT1G62870, AT1G62880, AT1G62950, AT1G62981, AT1G63010, AT1G63060, AT1G63105, AT1G63210, AT1G63290, AT1G63295, AT1G63510, AT1G63520, AT1G63580, AT1G63590, AT1G63600, AT1G63640, AT1G63720, AT1G63740,
AT1G63750, AT1G63770, AT1G63840, AT1G63850, AT1G63960, AT1G64020, AT1G64107, AT1G64210, AT1G64235, AT1G64290, AT1G64300, AT1G64340, AT1G64355, AT1G64370, AT1G64380, AT1G64385, AT1G64405, AT1G64470, AT1G64530, AT1G64618, AT1G64710, AT1G64800, AT1G64910, AT1G64920, AT1G65000,
AT1G65070, AT1G65180, AT1G65240, AT1G65250, AT1G65352, AT1G65484, AT1G65550, AT1G65560, AT1G65780, AT1G65830, AT1G65845, AT1G65850, AT1G65870, AT1G65900, AT1G65907, AT1G65920, AT1G66045, AT1G66110, AT1G66245, AT1G66250, AT1G66300, AT1G66320, AT1G66440, AT1G66460, AT1G66540,
AT1G66720, AT1G66800, AT1G66830, AT1G66852, AT1G66855, AT1G66880, AT1G66900, AT1G66920, AT1G66940, AT1G67035, AT1G67060, AT1G67150, AT1G67210, AT1G67250, AT1G67270, AT1G67300, AT1G67325, AT1G67328, AT1G67330, AT1G67390, AT1G67430, AT1G67450, AT1G67455, AT1G67480, AT1G67510,
AT1G67580, AT1G67590, AT1G67760, AT1G67780, AT1G67820, AT1G67910, AT1G68030, AT1G68040, AT1G68160, AT1G68180, AT1G68200, AT1G68220, AT1G68260, AT1G68410, AT1G68420, AT1G68440, AT1G68500, AT1G68568, AT1G68570, AT1G68600, AT1G68620, AT1G68670, AT1G68710, AT1G68810, AT1G68820,
AT1G68862, AT1G68920, AT1G68935, AT1G69080, AT1G69090, AT1G69100, AT1G69150, AT1G69430, AT1G69450, AT1G69485, AT1G69523, AT1G69526, AT1G69550, AT1G69570, AT1G69572, AT1G69580, AT1G69660, AT1G69710, AT1G69790, AT1G69800, AT1G69825, AT1G69860, AT1G69900, AT1G70000, AT1G70030,
AT1G70040, AT1G70110, AT1G70120, AT1G70160, AT1G70190, AT1G70200, AT1G70220, AT1G70250, AT1G70380, AT1G70450, AT1G70500, AT1G70581, AT1G70640, AT1G70740, AT1G70750, AT1G70790, AT1G70860, AT1G70880, AT1G70900, AT1G70990, AT1G71020, AT1G71110, AT1G71140, AT1G71235, AT1G71320,
AT1G71350, AT1G71360, AT1G71450, AT1G71480, AT1G71690, AT1G71691, AT1G71710, AT1G71866, AT1G71900, AT1G71980, AT1G72010, AT1G72080, AT1G72090, AT1G72200, AT1G72240, AT1G72250, AT1G72350, AT1G72420, AT1G72480, AT1G72510, AT1G72530, AT1G72600, AT1G72640, AT1G72760, AT1G72790,
AT1G72810, AT1G72880, AT1G73066, AT1G73110, AT1G73200, AT1G73325, AT1G73350, AT1G73400, AT1G73470, AT1G73480, AT1G73510, AT1G73530, AT1G73580, AT1G73600, AT1G73660, AT1G73740, AT1G73875, AT1G73920, AT1G74088, AT1G74320, AT1G74330, AT1G74450, AT1G74490, AT1G74510, AT1G74770,
AT1G74780, AT1G74790, AT1G74830, AT1G74870, AT1G74940, AT1G74990, AT1G75090, AT1G75150, AT1G75160, AT1G75166, AT1G75230, AT1G75260, AT1G75290, AT1G75300, AT1G75360, AT1G75388, AT1G75400, AT1G75420, AT1G75530, AT1G75590, AT1G75717, AT1G75760, AT1G75770, AT1G75800, AT1G75870,
AT1G75880, AT1G75960, AT1G76010, AT1G76050, AT1G76065, AT1G76070, AT1G76110, AT1G76170, AT1G76200, AT1G76210, AT1G76230, AT1G76240, AT1G76250, AT1G76270, AT1G76280, AT1G76350, AT1G76380, AT1G76460, AT1G76480, AT1G76510, AT1G76590, AT1G76620, AT1G76640, AT1G76660, AT1G76670,
AT1G76728, AT1G76810, AT1G76820, AT1G76920, AT1G76955, AT1G76980, AT1G77020, AT1G77100, AT1G77280, AT1G77290, AT1G77330, AT1G77460, AT1G77500, AT1G77520, AT1G77525, AT1G77530, AT1G77580, AT1G77600, AT1G77640, AT1G77650, AT1G77682, AT1G77700, AT1G77790, AT1G77800, AT1G77810,
AT1G77815, AT1G77830, AT1G77840, AT1G77855, AT1G77960, AT1G77992, AT1G78020, AT1G78030, AT1G78060, AT1G78070, AT1G78140, AT1G78150, AT1G78170, AT1G78230, AT1G78260, AT1G78265, AT1G78400, AT1G78410, AT1G78470, AT1G78480, AT1G78560, AT1G78810, AT1G78830, AT1G79150, AT1G79160,
AT1G79170, AT1G79300, AT1G79390, AT1G79510, AT1G79520, AT1G79529, AT1G79710, AT1G80120, AT1G80150, AT1G80170, AT1G80180, AT1G80200, AT1G80220, AT1G80320, AT1G80450, AT1G80470, AT1G80500, AT1G80520, AT1G80570, AT1G80580, AT1G80690, AT1G80700, AT1G80880, AT1G80910, AT1G80930,
AT1G80940, AT1G80970, AT2G01023, AT2G01260, AT2G01310, AT2G01330, AT2G01480, AT2G01510, AT2G01540, AT2G01600, AT2G01610, AT2G01630, AT2G01640, AT2G01680, AT2G01690, AT2G01818, AT2G01820, AT2G01870, AT2G01900, AT2G01970, AT2G02060, AT2G02148, AT2G02498, AT2G02520, AT2G02610,
AT2G02630, AT2G02680, AT2G02700, AT2G02720, AT2G02730, AT2G02835, AT2G02840, AT2G02960, AT2G03010, AT2G03130, AT2G03240, AT2G03250, AT2G03260, AT2G03310, AT2G03320, AT2G03330, AT2G03350, AT2G03360, AT2G03370, AT2G03380, AT2G03470, AT2G03505, AT2G03550, AT2G03560, AT2G03570,
AT2G03640, AT2G03780, AT2G03933, AT2G03936, AT2G03980, AT2G04031, AT2G04045, AT2G04060, AT2G04063, AT2G04080, AT2G04090, AT2G04100, AT2G04115, AT2G04170, AT2G04190, AT2G04280, AT2G04360, AT2G04370, AT2G04540, AT2G04675, AT2G04680, AT2G04800, AT2G04810, AT2G04920, AT2G05220,
AT2G05230, AT2G05310, AT2G05320, AT2G05410, AT2G05500, AT2G05510, AT2G05530, AT2G05632, AT2G05635, AT2G05642, AT2G05765, AT2G05786, AT2G05790, AT2G05812, AT2G05830, AT2G05914, AT2G05970, AT2G06090, AT2G06095, AT2G07020, AT2G07120, AT2G07215, AT2G07240, AT2G07290, AT2G07310,
AT2G09388, AT2G10020, AT2G10260, AT2G10440, AT2G10537, AT2G10602, AT2G10608, AT2G10921, AT2G10930, AT2G10931, AT2G10940, AT2G11200, AT2G11778, AT2G11852, AT2G11910, AT2G12290, AT2G12400, AT2G12475, AT2G12935, AT2G13126, AT2G13150, AT2G13430, AT2G13630, AT2G13900, AT2G14060,
AT2G14285, AT2G14390, AT2G14520, AT2G14690, AT2G14710, AT2G14760, AT2G14830, AT2G14846, AT2G14870, AT2G14910, AT2G15000, AT2G15020, AT2G15260, AT2G15292, AT2G15318, AT2G15320, AT2G15340, AT2G15555, AT2G15580, AT2G15590, AT2G15610, AT2G15640, AT2G15740, AT2G15760, AT2G15770,
AT2G15950, AT2G16015, AT2G16200, AT2G16230, AT2G16240, AT2G16245, AT2G16250, AT2G16270, AT2G16340, AT2G16385, AT2G16405, AT2G16450, AT2G16460, AT2G16505, AT2G16575, AT2G16630, AT2G16730, AT2G16790, AT2G16800, AT2G16880, AT2G16881, AT2G16980, AT2G17010, AT2G17110, AT2G17150,
AT2G17160, AT2G17295, AT2G17300, AT2G17320, AT2G17500, AT2G17600, AT2G17680, AT2G17710, AT2G17740, AT2G17787, AT2G17830, AT2G17880, AT2G18010, AT2G18070, AT2G18140, AT2G18162, AT2G18193, AT2G18210, AT2G18330, AT2G18360, AT2G18370, AT2G18400, AT2G18480, AT2G18490, AT2G18530,
AT2G18540, AT2G18590, AT2G18600, AT2G18630, AT2G18680, AT2G18721, AT2G18750, AT2G18900, AT2G18910, AT2G18940, AT2G18970, AT2G18980, AT2G19010, AT2G19050, AT2G19160, AT2G19240, AT2G19360, AT2G19390, AT2G19410, AT2G19420, AT2G19650, AT2G19780, AT2G19893, AT2G20030, AT2G20060,
AT2G20070, AT2G20080, AT2G20100, AT2G20170, AT2G20210, AT2G20230, AT2G20280, AT2G20380, AT2G20420, AT2G20463, AT2G20465, AT2G20470, AT2G20595, AT2G20597, AT2G20613, AT2G20619, AT2G21110, AT2G21180, AT2G21187, AT2G21188, AT2G21220, AT2G21235, AT2G21340, AT2G21420, AT2G21465,
AT2G21550, AT2G21640, AT2G21725, AT2G21760, AT2G21780, AT2G21820, AT2G21830, AT2G21840, AT2G21850, AT2G21990, AT2G22060, AT2G22070, AT2G22122, AT2G22145, AT2G22220, AT2G22340, AT2G22370, AT2G22420, AT2G22440, AT2G22460, AT2G22482, AT2G22520, AT2G22530, AT2G22750, AT2G22760,
AT2G22795, AT2G22802, AT2G22880, AT2G22890, AT2G22905, AT2G22930, AT2G22955, AT2G23020, AT2G23060, AT2G23090, AT2G23093, AT2G23100, AT2G23110, AT2G23118, AT2G23120, AT2G23142, AT2G23148, AT2G23171, AT2G23230, AT2G23300, AT2G23360, AT2G23450, AT2G23520, AT2G23540, AT2G23650,
AT2G23680, AT2G23690, AT2G23755, AT2G23834, AT2G23910, AT2G24030, AT2G24040, AT2G24060, AT2G24140, AT2G24230, AT2G24240, AT2G24340, AT2G24360, AT2G24510, AT2G24545, AT2G24550, AT2G24600, AT2G24615, AT2G24693, AT2G24755, AT2G24800, AT2G24810, AT2G24860, AT2G24880, AT2G24960,
AT2G25150, AT2G25185, AT2G25210, AT2G25220, AT2G25270, AT2G25310, AT2G25312, AT2G25330, AT2G25370, AT2G25482, AT2G25560, AT2G25605, AT2G25640, AT2G25690, AT2G25697, AT2G25780, AT2G25800, AT2G25890, AT2G25964, AT2G26100, AT2G26110, AT2G26120, AT2G26160, AT2G26200, AT2G26240,
AT2G26340, AT2G26440, AT2G26470, AT2G26600, AT2G26620, AT2G26720, AT2G26730, AT2G26780, AT2G26882, AT2G27180, AT2G27270, AT2G27320, AT2G27360, AT2G27385, AT2G27390, AT2G27420, AT2G27460, AT2G27505, AT2G27520, AT2G27590, AT2G27650, AT2G27660, AT2G27700, AT2G27710, AT2G27800,
AT2G27830, AT2G27930, AT2G27940, AT2G27950, AT2G28010, AT2G28040, AT2G28060, AT2G28080, AT2G28200, AT2G28220, AT2G28270, AT2G28360, AT2G28370, AT2G28400, AT2G28410, AT2G28426, AT2G28490, AT2G28540, AT2G28660, AT2G28671, AT2G28680, AT2G28690, AT2G28710, AT2G28725, AT2G28780,
AT2G28810, AT2G28970, AT2G28990, AT2G29040, AT2G29150, AT2G29250, AT2G29340, AT2G29360, AT2G29452, AT2G29620, AT2G29654, AT2G29660, AT2G29790, AT2G30032, AT2G30050, AT2G30090, AT2G30220, AT2G30230, AT2G30270, AT2G30350, AT2G30362, AT2G30430, AT2G30460, AT2G30480, AT2G30550,
AT2G30615, AT2G30660, AT2G30690, AT2G30700, AT2G30740, AT2G30810, AT2G30820, AT2G30840, AT2G30850, AT2G30930, AT2G30940, AT2G30985, AT2G30990, AT2G31018, AT2G31035, AT2G31090, AT2G31110, AT2G31218, AT2G31220, AT2G31271, AT2G31370, AT2G31432, AT2G31480, AT2G31490, AT2G31540,
AT2G31560, AT2G31690, AT2G31730, AT2G31740, AT2G31800, AT2G31810, AT2G31862, AT2G31920, AT2G31930, AT2G31990, AT2G32030, AT2G32140, AT2G32210, AT2G32240, AT2G32280, AT2G32310, AT2G32315, AT2G32340, AT2G32430, AT2G32470, AT2G32487, AT2G32580, AT2G32600, AT2G32760, AT2G32795,
AT2G32905, AT2G32970, AT2G33170, AT2G33180, AT2G33200, AT2G33255, AT2G33260, AT2G33320, AT2G33390, AT2G33490, AT2G33680, AT2G33710, AT2G33780, AT2G33830, AT2G33847, AT2G33970, AT2G34000, AT2G34080, AT2G34110, AT2G34185, AT2G34200, AT2G34315, AT2G34320, AT2G34355, AT2G34480,
AT2G34530, AT2G34540, AT2G34580, AT2G34585, AT2G34610, AT2G34655, AT2G34670, AT2G34700, AT2G34730, AT2G34750, AT2G34820, AT2G35070, AT2G35170, AT2G35208, AT2G35250, AT2G35260, AT2G35280, AT2G35290, AT2G35310, AT2G35470, AT2G35480, AT2G35615, AT2G35658, AT2G35750, AT2G35760,
AT2G35765, AT2G35820, AT2G35830, AT2G35859, AT2G35880, AT2G35910, AT2G35920, AT2G35970, AT2G36053, AT2G36090, AT2G36110, AT2G36170, AT2G36210, AT2G36255, AT2G36260, AT2G36325, AT2G36330, AT2G36430, AT2G36440, AT2G36550, AT2G36570, AT2G36571, AT2G36580, AT2G36690, AT2G36730,
AT2G36780, AT2G36792, AT2G36810, AT2G36815, AT2G36860, AT2G36885, AT2G36916, AT2G36930, AT2G36940, AT2G36950, AT2G36980, AT2G37035, AT2G37120, AT2G37130, AT2G37140, AT2G37190, AT2G37290, AT2G37370, AT2G37420, AT2G37435, AT2G37440, AT2G37580, AT2G37600, AT2G37730, AT2G37840,
AT2G37960, AT2G38010, AT2G38180, AT2G38240, AT2G38330, AT2G38410, AT2G38420, AT2G38480, AT2G38510, AT2G38544, AT2G38550, AT2G38790, AT2G38800, AT2G38890, AT2G38905, AT2G38970, AT2G38995, AT2G39040, AT2G39130, AT2G39210, AT2G39300, AT2G39320, AT2G39520, AT2G39530, AT2G39540,
AT2G39560, AT2G39630, AT2G39640, AT2G39650, AT2G39710, AT2G39865, AT2G39870, AT2G39920, AT2G39975, AT2G39980, AT2G40050, AT2G40070, AT2G40081, AT2G40110, AT2G40200, AT2G40250, AT2G40270, AT2G40280, AT2G40310, AT2G40360, AT2G40390, AT2G40430, AT2G40435, AT2G40480, AT2G40530,
AT2G40560, AT2G40570, AT2G40620, AT2G40630, AT2G40640, AT2G40815, AT2G40820, AT2G40980, AT2G40995, AT2G41050, AT2G41060, AT2G41120, AT2G41130, AT2G41160, AT2G41178, AT2G41233, AT2G41250, AT2G41312, AT2G41342, AT2G41445, AT2G41475, AT2G41480, AT2G41670, AT2G41710, AT2G41810,
AT2G41830, AT2G41890, AT2G41960, AT2G41970, AT2G42030, AT2G42060, AT2G42080, AT2G42100, AT2G42140, AT2G42150, AT2G42170, AT2G42290, AT2G42330, AT2G42340, AT2G42350, AT2G42425, AT2G42480, AT2G42485, AT2G42760, AT2G42910, AT2G42970, AT2G42975, AT2G43018, AT2G43140, AT2G43150,
AT2G43160, AT2G43200, AT2G43250, AT2G43260, AT2G43261, AT2G43320, AT2G43340, AT2G43470, AT2G43480, AT2G43490, AT2G43500, AT2G43540, AT2G43580, AT2G43590, AT2G43610, AT2G43620, AT2G43630, AT2G43660, AT2G43670, AT2G43740, AT2G43800, AT2G43850, AT2G43860, AT2G43870, AT2G43871,
AT2G43880, AT2G43890, AT2G44090, AT2G44140, AT2G44175, AT2G44198, AT2G44220, AT2G44240, AT2G44340, AT2G44370, AT2G44380, AT2G44390, AT2G44400, AT2G44410, AT2G44600, AT2G44670, AT2G44925, AT2G45290, AT2G45460, AT2G45590, AT2G45610, AT2G45700, AT2G45710, AT2G45720, AT2G45750,
AT2G45810, AT2G45820, AT2G45990, AT2G46040, AT2G46050, AT2G46140, AT2G46150, AT2G46220, AT2G46320, AT2G46375, AT2G46420, AT2G46535, AT2G46550, AT2G46600, AT2G46630, AT2G46640, AT2G46787, AT2G46890, AT2G46930, AT2G46940, AT2G46995, AT2G47010, AT2G47150, AT2G47330, AT2G47340,
AT2G47360, AT2G47440, AT2G47485, AT2G47500, AT2G47530, AT2G47540, AT2G47550, AT2G47560, AT2G47670, AT2G47790, AT2G47820, AT2G47880, AT2G48000, AT2G48030, AT2G48060, AT2G48080, AT3G01085, AT3G01185, AT3G01190, AT3G01202, AT3G01230, AT3G01250, AT3G01300, AT3G01323, AT3G01324,
AT3G01329, AT3G01513, AT3G01516, AT3G01560, AT3G01705, AT3G01720, AT3G01730, AT3G01740, AT3G01750, AT3G01760, AT3G01810, AT3G01880, AT3G01890, AT3G01930, AT3G02100, AT3G02120, AT3G02160, AT3G02220, AT3G02250, AT3G02290, AT3G02315, AT3G02530, AT3G02670, AT3G02740, AT3G02750,
AT3G02770, AT3G02810, AT3G02820, AT3G02960, AT3G03000, AT3G03100, AT3G03160, AT3G03230, AT3G03272, AT3G03280, AT3G03550, AT3G03700, AT3G03773, AT3G03828, AT3G03845, AT3G03852, AT3G03880, AT3G03930, AT3G04140, AT3G04330, AT3G04390, AT3G04560, AT3G04600, AT3G04732, AT3G04760,
AT3G04850, AT3G04854, AT3G04860, AT3G04900, AT3G04903, AT3G05000, AT3G05050, AT3G05110, AT3G05150, AT3G05155, AT3G05165, AT3G05170, AT3G05220, AT3G05280, AT3G05390, AT3G05400, AT3G05410, AT3G05440, AT3G05540, AT3G05610, AT3G05640, AT3G05685, AT3G05727, AT3G05770, AT3G05858

Family: HB
Product: homeobox protein 5
GEO sample: GSM1925332
